# cellular response to chemical stimulus

Organism: Homo sapiens
Source: Harmonizome dataset GO Biological Process Annotations 2015
Set type: biological process

Any process that results in a change in state or activity of a cell (in terms of movement, secretion, enzyme production, gene expression, etc.) as a result of a chemical stimulus. (Gene Ontology, GO_0070887)

Genes (1082):
AACS, AANAT, ABCA1, ABL1, ABL2, ABTB2, ACAA2, ACAP2, ACER1, ACER2, ACOD1, ACSL6, ACVR1, ACVR2A, ACVRL1, ADAM8, ADAM9, ADAMTS12, ADAMTS7, ADCY1, ADCY2, ADCY3, ADCY4, ADCY5, ADCY6,
ADCY7, ADCY8, ADCY9, ADCYAP1, ADD1, ADIPOQ, ADIRF, ADNP2, ADPRS, ADRA2A, ADSS1, AGAP3, AGTR2, AICDA, AIF1, AIM2, AKAP6, AKAP9, AKR1C1, AKR1C2, AKR1C3, AKR1C4, AKT1, AKT2, ALAD,
ALDH1A2, ALDH3B1, ALOX12, ALOX15, ALOX5AP, ALPL, ANGPT2, ANGPT4, ANK3, ANKRD1, ANXA1, AOC1, APEX1, APLP1, APOB, APOBEC1, APOC3, APOE, APRT, AQP1, AQP2, AQP4, AQP8, AQP9, ARG1,
ARHGEF2, ARNT, ASIC2, ASNS, ASS1, ATG7, ATP13A2, ATP1A1, ATP1A2, ATP1A3, ATP2B4, ATRX, ATXN3, ATXN3L, AVPR1A, AVPR1B, AVPR2, AXIN1, AXIN2, AXL, BAD, BAG4, BCAR1, BCAS3, BCL2,
BCL2L1, BDNF, BECN1, BGLAP, BLK, BLM, BMP2, BMP4, BMP7, BNIP3, BRAF, BRCA1, BRINP1, BRINP2, BRINP3, BTK, BTRC, C2CD5, CA9, CACNA1H, CACTIN, CACYBP, CAD, CALB1, CALCA,
CALCRL, CALR, CAMK2D, CAMP, CAPN10, CAPN2, CAPN3, CARF, CASP1, CASP8, CASP9, CASQ2, CAT, CAV1, CCDC62, CCKAR, CCL2, CCL20, CCL3, CCL5, CCL7, CCNB1, CCR5, CCR7, CD14,
CD180, CD36, CD40, CD44, CD58, CD68, CD69, CD86, CDC73, CDH1, CDK1, CDK2, CDK9, CDKN1B, CDKN2B, CEBPA, CEBPB, CEBPE, CER1, CERS1, CFTR, CGAS, CHEK1, CHI3L1, CHP2,
CHUK, CIB1, CLCA1, CLEC3B, CLIC4, CMA1, CMPK2, COL16A1, COL1A1, COL1A2, COL2A1, COL3A1, COL4A1, COL4A2, COL5A2, COL6A1, COQ7, CORO1A, CPB2, CPEB1, CPEB2, CPEB3, CPEB4, CPS1, CPT1A,
CREB1, CREBBP, CRH, CRHBP, CRHR1, CRHR2, CRIP1, CRIPTO, CRP, CRYGD, CSF1R, CSF2, CSF2RB, CSF3, CSK, CTNNA1, CTNNB1, CTR9, CTSB, CTSH, CTSL, CTSS, CUL2, CUX2, CX3CR1,
CXCL10, CXCL16, CXCL8, CXCR4, CYBA, CYP11A1, CYP11B1, CYP11B2, CYP17A1, CYP1A1, CYP1A2, CYP1B1, CYP26A1, CYP26B1, CYP7A1, DAB2, DAB2IP, DAPK1, DAPK3, DCPS, DCSTAMP, DDC, DDIAS, DDX3X, DDX41,
DENND4C, DGAT2, DHRS2, DIAPH1, DLL4, DLX5, DMTN, DNMT1, DNMT3A, DNMT3B, DPEP1, DPYSL3, DRD1, DRD5, DSTYK, DTYMK, DUSP1, DYNAP, E2F1, ECT2, EDN1, EDNRB, EEF1A1, EGFR, EGLN1,
EGLN2, EGLN3, EGR1, EGR2, EGR3, EGR4, EHD1, EHD4, EIF2B5, ELK1, ELOB, ELOC, EMD, ENPP1, EP300, EPAS1, EPB41L5, EPHA3, EPO, EPRS1, ERN1, ESR1, ETS1, ETV5, EZH2,
FABP1, FABP4, FAM162A, FAS, FASN, FBN1, FBP1, FBXO32, FECH, FER, FEZ1, FFAR2, FFAR3, FFAR4, FGB, FGR, FLT1, FLT3, FLT4, FMN2, FNDC1, FOS, FOSB, FOSL2, FOXF1,
FOXO1, FOXO3, FSTL3, FXN, FYN, FZD10, FZD4, FZD7, G6PD, GABRA1, GABRB1, GABRB2, GABRB3, GABRG2, GAPDH, GAREM1, GAS1, GAS2L1, GAS6, GATA1, GATA3, GATA4, GATA5, GATA6, GBA1,
GBP2, GBP5, GBP6, GCG, GCGR, GCK, GCM2, GDF2, GFI1, GFPT1, GHR, GHRHR, GHSR, GJB2, GJB6, GLI2, GLP1R, GLP2R, GNB1, GNB2, GNB3, GNB4, GNG10, GNG11, GNG12,
GNG13, GNG2, GNG3, GNG4, GNG5, GNG7, GNG8, GNGT1, GNRHR, GOT1, GPD1, GPER1, GPLD1, GPR173, GPR22, GPX1, GRIK5, GRIN1, GSK3A, GSK3B, GSN, GSTM2, GSTO1, GSTO2, GSTP1,
H2AZ1, HAS1, HAS2, HAX1, HCK, HCN1, HCN2, HCN3, HCN4, HCRTR1, HCRTR2, HDAC5, HDAC6, HDAC9, HEY1, HEYL, HGF, HIF1A, HIF1AN, HIF3A, HIGD1A, HIPK2, HLA-DPA1, HMGB2, HMGCS1,
HMOX1, HOXA1, HOXA2, HP1BP3, HRH1, HSD17B1, HSP90AB1, HSP90B1, HSPA5, HSPB1, HTR1B, HTR3A, HTRA2, HVCN1, HYAL1, HYAL2, HYAL3, HYOU1, IBSP, ICAM1, ID2, IFIT1, IFIT2, IFIT3, IFNB1,
IFNG, IGFBP2, IGFBP5, IGFBP7, IKBKB, IL10, IL12B, IL12RB1, IL13, IL15, IL17A, IL18, IL18BP, IL1B, IL1RN, IL24, IL3RA, IL4, IL6, IMPDH2, INHBA, INHBB, INPP5K, INSR, IPO5,
IQGAP1, IQGAP3, IRAK1, IREB2, IRF1, IRF3, IRF8, IRS1, IRS2, ISL1, ITGA2, ITGA6, ITGB1, ITGB1BP1, ITPR2, JUN, JUNB, JUND, JUP, KAT2B, KAT5, KCNA1, KCNC2, KCND2, KCNE1,
KCNE2, KCNH2, KCNJ11, KCNK3, KCNK4, KCNQ1, KDM6B, KDR, KEAP1, KIDINS220, KIT, KLF1, KLF10, KLF11, KLF15, KLF2, KLF3, KLF4, KLF5, KLF9, KMT2E, KRT10, KRT13, LAMTOR1, LAMTOR2,
LAMTOR3, LAMTOR4, LAMTOR5, LBP, LCE1D, LCK, LCN2, LEF1, LEP, LGALS1, LHCGR, LHX1, LIG4, LILRB1, LIMS1, LITAF, LMNA, LMO2, LONP1, LPAR1, LPIN1, LRP6, LRP8, LRRK2, LTK,
LYN, MAGI2, MAP2, MAP2K4, MAP2K5, MAP2K6, MAP2K7, MAP3K5, MAPK1, MAPK14, MAPK7, MAPK8, MAPK9, MAPKAPK2, MAS1, MAVS, MAX, MCM2, MCM7, MDM2, MDM4, MED1, MEF2A, MEF2C, MGARP,
MGMT, MGST1, MICALL1, MKNK2, MLC1, MLXIPL, MME, MMP2, MMP3, MPV17, MRC1, MSR1, MSTN, MSX1, MSX2, MT1A, MT1B, MT1E, MT1F, MT1G, MT1H, MT1M, MT1X, MT2A, MT3,
MTOR, MTUS1, MUL1, MYB, MYC, MYDGF, MYLK3, MYO5A, MYOCD, MYOD1, MYOG, NCF2, NCOA1, NCOA2, NCOA3, NDOR1, NDRG1, NDUFA13, NET1, NEURL1, NEUROD1, NEUROD2, NFATC3, NFATC4, NFE2L1,
NFE2L2, NFIL3, NFKB1, NFKBIB, NFKBIL1, NKX3-1, NKX6-1, NLRP12, NLRP3, NOD2, NOG, NOS1, NOS2, NOTCH1, NOX1, NOX4, NPC1, NPEPPS, NPFFR1, NPFFR2, NPNT, NPR2, NPTX1, NR1D1, NR1H3,
NR1H4, NR3C1, NR4A1, NR4A2, NRP1, NSMF, NTRK1, NTRK2, NTRK3, OCSTAMP, OGG1, OGT, OPRD1, OPRM1, OR51E2, OSBPL7, OSER1, OSR1, OXR1, OXTR, P2RX4, P2RY11, P4HB, PACRG, PAF1,
PAK1, PARK7, PARP1, PAX2, PAX6, PAX8, PAX9, PCGF2, PCK2, PCSK9, PDCD5, PDE1B, PDE2A, PDE3A, PDE3B, PDE4A, PDE4B, PDE4D, PDGFB, PDGFC, PDGFD, PDGFRA, PDGFRB, PDK2, PDK3,
PDK4, PDPK1, PDXP, PELP1, PFN1, PGF, PHB1, PHC1, PHOX2B, PICK1, PID1, PIK3R1, PIK3R2, PINK1, PKD2, PKLR, PLA2G1B, PLA2G4A, PLA2G4F, PLAT, PLCG1, PLEKHA1, PLK5, PLOD3, PLSCR3,
PLSCR4, PMAIP1, PML, PNPT1, POR, POU3F2, PPARD, PPARG, PPARGC1A, PPARGC1B, PPAT, PPIF, PPM1E, PPM1F, PPP1R9B, PPP3CA, PPP3CB, PRDX2, PRDX3, PRDX5, PRKAA1, PRKACA, PRKACB, PRKACG, PRKAR1A,
PRKAR1B, PRKAR2A, PRKAR2B, PRKCA, PRKCB, PRKCE, PRKCI, PRKD1, PRKD2, PRKDC, PRKN, PRKRA, PRNP, PSAP, PTCH1, PTGDR, PTGER2, PTGFR, PTGIS, PTGS2, PTK2B, PTK6, PTK7, PTPRK, PXN,
PYCARD, PYCR1, QDPR, QRFPR, RAB10, RAB12, RAB13, RAB31, RAB35, RAB8A, RAB8B, RACK1, RAD51, RAD52, RAE1, RALB, RAMP2, RAMP3, RAP1A, RAP1B, RAP2A, RAPGEF1, RAPGEF2, RAPGEF3, RARA,
RARG, RASA4, RASGRP2, RBM11, RBM22, RBMX, RBX1, RELA, REN, REST, RET, RGCC, RHBDD1, RHOB, RHOQ, RIPK1, RIPK2, RNF149, ROBO2, ROMO1, RORA, RORC, RPL13A, RPL3, RPS27A,
RPS6KA2, RPS6KB1, RPTOR, RRAGA, RRAGB, RRAGC, RRAGD, RUNX1, RUNX2, RUVBL2, RXRB, RYR1, RYR2, RYR3, S100B, SATB2, SCN5A, SCX, SELENOS, SELPLG, SERPINB9, SERPINE1, SERPINF1, SETX, SFRP1,
SFTPC, SGMS1, SH3BP4, SHH, SHPK, SIGLEC15, SIK2, SIN3A, SIPA1, SIRT1, SIRT2, SLAMF8, SLC11A2, SLC16A1, SLC18A2, SLC25A23, SLC25A24, SLC25A33, SLC26A3, SLC26A6, SLC29A1, SLC2A4, SLC2A5, SLC31A1, SLC34A1,
SLC38A9, SLC5A5, SLC6A4, SLC8A1, SLC8A3, SLC9A1, SLIT2, SLIT3, SMAD1, SMAD5, SMAD7, SMAD9, SMO, SMPD4, SMYD3, SNAI2, SNCA, SNCG, SNW1, SOCS1, SOCS2, SOD1, SOD2, SORBS1, SOST,
SOX4, SOX5, SOX6, SOX9, SPARC, SPHK1, SPIDR, SPON2, SRC, SREBF1, SRF, SSH1, SSTR1, SSTR2, SSTR3, SSTR4, SSTR5, ST3GAL6, STAR, STAT1, STAT3, STAT5A, STAT5B, STAT6, STC1,
STC2, STING1, STK16, STMN2, STRA8, STUB1, SUV39H1, SUV39H2, SYNCRIP, SYP, TBC1D4, TBL2, TBX1, TBX21, TCF7, TERT, TESC, TFAP2A, TFAP4, TFRC, TGFB1, TGFBR1, TH, THBS1, TIMP2,
TIMP3, TIPARP, TIRAP, TJP1, TLR2, TLR3, TLR4, TLR5, TMEM100, TMEM161A, TMF1, TNC, TNF, TNFAIP3, TNFRSF1A, TNFRSF1B, TNFRSF21, TNFSF4, TNIP2, TNIP3, TNMD, TP53, TP53INP1, TPH2, TPM1,
TPR, TRAF2, TRAF6, TRAF7, TREM2, TREX1, TRIB3, TRIM24, TRIM63, TRPC6, TRPV1, TSPO, TUBA1B, TWF2, TWIST1, TXN2, TXNDC2, TXNDC8, TXNL1, UBA52, UBB, UBC, UBE2B, UBE2D1, UBE2D2,
UBE2D3, UBE2L3, UBE2W, UBQLN1, UBR1, UBR2, UCK2, UCN2, UCN3, UCP2, UCP3, UGT1A1, UGT1A10, UGT1A3, UGT1A4, UGT1A5, UGT1A6, UGT1A7, UGT1A8, UGT1A9, UGT2A3, UGT2B10, UGT2B11, UGT2B15, UGT2B17,
UGT2B28, UGT2B4, UGT2B7, UGT3A1, UGT3A2, UGT8, UMODL1, UMPS, URI1, UROS, USF1, VAMP2, VASN, VCAM1, VEGFA, VHL, VIL1, VKORC1L1, VRK2, WBP2, WDTC1, WNT1, WNT10A, WNT10B, WNT11,
WNT2, WNT3, WNT3A, WNT4, WNT5A, WNT5B, WNT6, WNT7A, WNT7B, WNT8B, WNT9A, WNT9B, WT1, WWOX, XBP1, XCL1, XRCC4, XRCC5, YBX3, YES1, YWHAG, ZC3H12A, ZEB1, ZFAND2A, ZFAND6,
ZNF16, ZNF236, ZNF277, ZNF35, ZNF580, ZNF703, ZPR1

Link: http://amigo.geneontology.org/amigo/term/GO:0070887
